COBLL1 (cordon-bleu WH2 repeat protein like 1)
Homo sapiens, ChIP-Atlas target genes

Method: ChIP-seq peaks within 5 kb of the transcription start site, averaged over public experiments; at most 1,000 genes are listed

Genes ranked by mean peak score (61):
- RGPD2 (RANBP2 like and GRIP domain containing 2)
- RGPD1 (RANBP2 like and GRIP domain containing 1)
- MTRNR2L2 (MT-RNR2 like 2 (pseudogene))
- MSH3 (mutS homolog 3)
- DHFR (dihydrofolate reductase)
- MTRNR2L8 (MT-RNR2 like 8 (pseudogene))
- MTRNR2L1 (MT-RNR2 like 1 (pseudogene))
- MTRNR2L9 (MT-RNR2 like 9 (pseudogene))
- COL23A1 (collagen type XXIII alpha 1 chain)
- FRG2 (FSHD region gene 2)
- DUX4 (double homeobox 4)
- C1orf198 (chromosome 1 open reading frame 198)
- CEP295NL (CEP295 N-terminal like)
- MTRNR2L10 (MT-RNR2 like 10 (pseudogene))
- EMILIN2 (elastin microfibril interfacer 2)
- ZNF195 (zinc finger protein 195)
- FRG2C (FSHD region gene 2 family member C)
- SPAAR (small regulatory polypeptide of amino acid response)
- SPATC1L (spermatogenesis and centriole associated 1 like)
- AGPAT3 (1-acylglycerol-3-phosphate O-acyltransferase 3)
- NGB (neuroglobin)
- GTPBP6 (GTP binding protein 6)
- SNX15 (sorting nexin 15)
- MAMDC2 (MAM domain containing 2)
- ZNF687 (zinc finger protein 687)
- GALR1 (galanin receptor 1)
- KLF1 (KLF transcription factor 1)
- GCDH (glutaryl-CoA dehydrogenase)
- ACTR3B (actin related protein 3B)
- KIF1C (kinesin family member 1C)
- INCA1 (inhibitor of CDK, cyclin A1 interacting protein 1)
- SCGB1C2 (secretoglobin family 1C member 2)
- LOC102724652 (crystallin alpha A2)
- CRYAA (crystallin alpha A)
- LGR6 (leucine rich repeat containing G protein-coupled receptor 6)
- SIK3 (SIK family kinase 3)
- VSIG10L (V-set and immunoglobulin domain containing 10 like)
- NTAQ1 (N-terminal glutamine amidase 1)
- RAP1A (RAP1A, member of RAS oncogene family)
- MTRNR2L6 (MT-RNR2 like 6 (pseudogene))
- CPA1 (carboxypeptidase A1)
- ATP5MGL (ATP synthase membrane subunit g like)
- CTNNBIP1 (catenin beta interacting protein 1)
- CYFIP1 (cytoplasmic FMR1 interacting protein 1)
- OTUD6B (OTU deubiquitinase 6B)
- GPM6A (glycoprotein M6A)
- GPAT4 (glycerol-3-phosphate acyltransferase 4)
- IL17REL (interleukin 17 receptor E like)
- ZNF558 (zinc finger protein 558)
- CTDSP1 (CTD small phosphatase 1)
- CELSR2 (cadherin EGF LAG seven-pass G-type receptor 2)
- SPON2 (spondin 2)
- BAIAP2 (BAR/IMD domain containing adaptor protein 2)
- REEP4 (receptor accessory protein 4)
- RBPMS (RNA binding protein, mRNA processing factor)
- CDON (cell adhesion associated, oncogene regulated)
- KLF9 (KLF transcription factor 9)
- C2CD4C (C2 calcium dependent domain containing 4C)
- PIAS4 (protein inhibitor of activated STAT 4)
- VWA5B2 (von Willebrand factor A domain containing 5B2)
- RUNDC3B (RUN domain containing 3B)
